KLHL5 (Homo sapiens): relations recorded in curated interaction databases

KLHL5 interacts with ATF1 (BioGRID) [PMID 25192599]; CBL (BioGRID) [PMID 36470425]; CUL3 (IntAct/BioGRID) [PMID 21145461, 21988832, 30190310, 31652307, 34591642, 34878901 and 1 more]; FUS (BioGRID) [PMID 25192599]; GABARAPL2 (IntAct/BioGRID) [PMID 21900206]; KLHL1 (IntAct/BioGRID) [PMID 30190310, 33961781]; KLHL4 (IntAct) [PMID 30190310]; MAP1LC3B (IntAct/BioGRID) [PMID 21900206]; MTNR1A (BioGRID) [PMID 26514267]; MYC (IntAct) [PMID 20195357]; SKA2 (BioGRID) [PMID 33961781]; SMN1 (IntAct/BioGRID) [PMID 21900206]; SMN2 (IntAct/BioGRID) [PMID 21900206]; SPHK1 (IntAct/BioGRID) [PMID 31652307]; TK1 (IntAct/BioGRID) [PMID 21900206]; TRIM2 (BioGRID) [PMID 33961781]; USP7 (BioGRID) [PMID 36243803].
KLHL5 is in a complex with CUL3 (IntAct) [PMID 14681455, 24959344, 29249570, 31652307, 34838542, 35580799]; RBX1 (IntAct) [PMID 14681455, 24959344, 29249570, 31652307, 34838542, 35580799].